Organism: Sus scrofa
Source: Gene Ontology annotations
Aspect: molecular function
Evidence codes: IBA biological aspect of ancestor; IDA direct assay; IEA electronic annotation

Genes annotated directly (3):
- DHRS11 (dehydrogenase/reductase 11): enables, IEA
- DHRS4 (dehydrogenase/reductase 4): enables, IDA PMID:19056333
- HSD17B7 (hydroxysteroid 17-beta dehydrogenase 7): enables, IEA; IBA

Further genes annotated to more specific terms (1):
- HSD17B6 (hydroxysteroid 17-beta dehydrogenase 6)

GO term: 3-beta-hydroxysteroid 3-dehydrogenase (NADP+) activity
Catalysis of the reaction: a 3-betahydroxyl sterol + NADP+ = a 3-oxosterol sterol + NADPH + H+.
Identifier: GO:0000253
Synonyms: 3-keto sterol reductase activity; 3-keto-steroid reductase activity
Parent terms: is a steroid dehydrogenase activity, acting on the CH-OH group of donors, NAD or NADP as acceptor
Child terms with annotated genes: 5-alpha-androstane-3-beta,17-beta-diol dehydrogenase (NADP+) activity (2)
